# 19880498-TableS4

Organism: Homo sapiens
Source: Harmonizome dataset GeneSigDB Published Gene Signatures
Set type: PubMedID
Association: gene-PubMedID associations by PubMedID of publication reporting gene signature
Measurement: association by data aggregation

Genes (30):
- ECM1 (extracellular matrix protein 1)
- NFKBIB (NFKB inhibitor beta)
- TSPAN7 (tetraspanin 7)
- UBE2E3 (ubiquitin conjugating enzyme E2 E3)
- KCNQ5 (potassium voltage-gated channel subfamily Q member 5)
- CDC42EP3 (CDC42 effector protein 3)
- BMPR1B (bone morphogenetic protein receptor type 1B)
- SEMA6A (semaphorin 6A)
- DDX21 (DExD-box helicase 21)
- CCN2 (cellular communication network factor 2)
- RGS2 (regulator of G protein signaling 2)
- CD2 (CD2 molecule)
- VPREB1 (V-set pre-B cell surrogate light chain 1)
- BTG3 (BTG anti-proliferation factor 3)
- ELFN2 (extracellular leucine rich repeat and fibronectin type III domain containing 2)
- GRAMD1C (GRAM domain containing 1C)
- TTYH2 (tweety family member 2)
- JCHAIN (joining chain of multimeric IgA and IgM)
- NT5E (5'-nucleotidase ecto)
- NR4A3 (nuclear receptor subfamily 4 group A member 3)
- NRXN3 (neurexin 3)
- CHST2 (carbohydrate sulfotransferase 2)
- RGS1 (regulator of G protein signaling 1)
- NEURL1B (neuralized E3 ubiquitin protein ligase 1B)
- PON2 (paraoxonase 2)
- MDFIC (MyoD family inhibitor domain containing)
- SCHIP1 (schwannomin interacting protein 1)
- FMNL2 (formin like 2)
- LDB3 (LIM domain binding 3)
- MAPK1IP1L (mitogen-activated protein kinase 1 interacting protein 1 like)

Study: PMID:19880498
Link: http://genesigdb.org/genesigdb/signaturedetail.jsp?signatureId=19880498-TableS4
